virus coreceptor activity
Homo sapiens, Gene Ontology annotations

Combining with a virus component, and in cooperation with a nearby primary receptor, initiating a change in cell activity.

Identifier: GO:0120274
Synonyms: viral coreceptor activity
Parent terms: is a exogenous protein binding
Aspect: molecular function
Evidence codes: IGI genetic interaction

Genes annotated directly (1):
- CLEC4G (C-type lectin domain family 4 member G): enables, IGI with ACE2 PMID:16051304
